Organism: Homo sapiens
Source: ChEA3, Enrichr query co-occurrence library
Content: the 300 genes that most often appear with the factor in gene lists submitted for enrichment analysis

Co-occurring genes (297):
EGR1, BHLHE40, AURKB, SOX4, NCOA3, HOOK2, TXNIP, COLEC11, DDIT4, CHEK2, LRIG1, ZNF165, ID2, PMAIP1, MEIS1, FOS, NR4A2, PXDN, PKN1, ZNF184, ID3, CXCR4, LONP1, ADM, MYLIP,
ZFP36L2, TGIF1, ITM2C, ARID5B, SERPINB8, GDF15, PBX1, ZNF232, BCL11A, TSC22D3, SMIM29, KLF6, ABCB1, EPCAM, EZH2, CITED2, RGS2, VSIG2, H2BC12, BAMBI, TP53INP1, JUN, ASNS, CSRP2, ZSCAN9,
ATF3, SLC7A11, DLGAP5, IER3, BIRC3, POLR1B, HOOK1, E2F5, RHOB, DUSP5, PTP4A3, ASPM, GBP2, FZD9, POLR1G, TRIB3, XBP1P1, IFIT2, IFIT3, FNBP1L, BCL6, SOCS2, ENC1, NREP, FEM1C,
PHGDH, PGF, CXCL8, CTDSP2, PHLDA1, EPRS1, ID1, MAFB, PRKCSH, TNFSF10, NUAK1, TRIM27, CKS2, CEMIP2, SLC38A1, JUP, NFE2L3, FZR1, CYP1B1, ZNF33B, DDR2, DHRS3, KLF2, GNPDA1, B3GNT2,
TCF7L2, NIBAN1, HEY1, SGK1, SEMA6A, KIF11, CENPF, THBS1, KLF4, MYC, SLC25A21, EFNA1, MELTF, CXCL10, BTG1, SOX9, NFKBIZ, DPYSL3, HHEX, DDIT3, CCL2, H1-0, PSAT1, DMTF1, NDRG1,
MAP3K8, NFIB, MARCKSL1, LEF1, PGBD1, TM7SF2, AKR1C3, MLLT11, MYB, ETS2, BEX2, H2AC25, H1-2, PLPPR3, PPP1R15A, HHAT, STAT1, IFI44, HERC5, MTHFD2, IRF7, SESN1, STC2, ZKSCAN3, KLF5,
CXADR, HMGCS1, TGIF2, ECT2, IRF1, NFKBIA, FOXA1, GATD3, H2BC5, ETV5, BTG2, LXN, CDC7, CENPU, FZD2, CD55, ARRDC4, MYO5C, TNFAIP3, RAP1GAP2, EPSTI1, YPEL1, E2F2, PDPK1, TIA1,
DUSP4, ZKSCAN4, GCA, MDK, PIGU, E2F8, MT2A, H2AC6, RGCC, EFNA2, ATP1B1, VIM, BACH2, GADD45A, CDK1, LMNB1, SLC7A5, CADM1, SATB1, ZNF239, SLC40A1, ETS1, PELI1, LRATD2, VEGFA,
MT1X, SGK3, HES6, PFKFB3, CA2, NETO2, ARRDC3, IFIT1, MEIS2, H2BC21, KRCC1, MLF2, RELB, IRS2, TSPAN13, ELF3, ARL4C, SPRY2, TUFT1, JUNB, IGFBP2, BAZ2B, CGN, EFNB2, NEDD9,
NFIL3, FDFT1, ABLIM1, PLAAT4, MCM10, MECOM, TRAF3, RBM47, PRSS23, NFIX, ERBB3, AHR, DUSP12, TP53I3, VLDLR, PLAAT3, RND3, SRSF6, PLAUR, PCDHB16, LGALS3BP, PLK2, GCH1, ARHGAP42, SERPINE2,
CHD6, TRIM24, MAT2A, RHOU, FAM111B, PTGS2, FOXO1, CCN1, RAB3B, HMOX1, SIPA1L2, TPM1, CSTB, CENPV, CLDN7, OSER1, ZSCAN12, SLC38A2, KLHL24, MX1, NEURL1, TNFRSF21, ZSCAN31, GADD45B, ACSL1,
HMGB2, DPYSL2, CKB, MEF2C, RMI1, PELI2, IDH1, LGALS13, SLC2A3, DLEC1, ICAM1, HIF1A, FANCA, DUSP10, GATA3, CHST15, HMMR, GMPR, GMNN, IRF9, PRICKLE1, DDAH2

Transcription factor: ZSCAN16 (zinc finger and SCAN domain containing 16)
